Gene list: Mitochondrial inner membrane peptidase complex
Species: Homo sapiens
Database: Enrichr library Jensen COMPARTMENTS
Set type: proteins located in a subcellular compartment
Resource: http://compartments.jensenlab.org/

Genes (223):
ACER3, ACP3, ADA, ADAR, ADK, ADO, ADSL, ADSS2, AFF4, AGER, AHCY, AK1, AK7, AKT3, ALB, AMPD1, AMPD2, AMPD3, ANO7, APP, APRT, AQP1, ARAP2, ARX, ATIC,
ATP2B3, AVP, BBS9, BLVRA, BMERB1, BRAP, CA10, CBS, CCAR1, CCL7, CD248, CDA, CEACAM5, CGA, CHDH, CIART, CLIC1, CST8, CUX1, CUX2, CYP2C19, DCAF12, DCK, DCTPP1, DDX21,
DECR1, DEF6, DHDDS, DHX40, DYNLL1, EI24, EMP2, ENDOV, ENTPD2, ERICD, F2, FAM53B, FBXL15, FBXO11, GART, GDA, GDE1, GMPR, GMPR2, GMPS, GNAL, GNAT3, GPI, GRHPR, GRM4,
GUCY1A2, HELLS, HM13, HPRT1, HSPBAP1, HYLS1, IDH1, IDH2, IGF2, IGF2BP1, IGF2BP2, IGF2BP3, IMMP1L, IMMP2L, IMPA1, IMPA2, IMPACT, IMPDH1, IMPDH2, INPP1, INPP5J, IPO13, IPO7, IPO8, IPO9,
IPPK, IRX2-DT, ITPA, KLHL27, KRT10, KSR1, LHFPL5, LINS1, LLGL1, MAGI2-IT1, MAN1A2, MARCO, MGAM, MIOX, MIXL1, MMD, MOXD1, MRS2, MRTFA, MTCH2, MYC, NANS, NIT2, NT5C1A, NT5C2,
NT5C3A, NT5E, NUDT10, NUDT16, NUDT3, OMA1, OPRD1, OXA1L, OXT, PAICS, PCLO, PFAS, PFKFB3, PGM2L1, PGRMC1, PHEX, PHF20, PHGDH, PLEKHF1, PNP, POLR3A, PPAT, PPT1, PRDM10, PRL,
PROS1, PRPS1, PRPS2, PRSS50, PSAT1, PURA, PURB, PURG, PYGB, PYGL, PYGM, REM1, RGMB, RHOJ, RNF123, RPSA, RTN4IP1, SCARNA12, SEC11A, SEC11C, SERINC1, SERINC2, SERPINB9, SIM1, SLC16A8,
SLC29A1, SLC29A2, SLC6A11, SLC6A13, SLC7A11, SMOC1, SMUG1, SNRPE, STAU2, STH, STRADA, STX8, SUMF2, TAAR6, TACSTD2, TAS1R1, TAS1R3, TDG, TMEM132D, TPMT, TRIM33, TYMS, UBAC1, UBE2D1, UGP2,
UPP1, USP15, USP16, USP4, VDAC1, VIM, WASF1, WASF2, WDTC1, WIPI1, XDH, XK, XPNPEP1, XPO4, ZFP91, ZFTRAF1, ZMYM2, ZNF436, ZNF44, ZNF501, ZNF569, ZNF629, ZNF763
